Regulator: TRIP11 (thyroid hormone receptor interactor 11)
Species: Homo sapiens
Database: RegNetwork

Targets (2):
- RB1 (RB transcriptional corepressor 1)
- ARNT (aryl hydrocarbon receptor nuclear translocator)
